Gene set: invariant
Species: Homo sapiens
Database: Harmonizome dataset GeneRIF Biological Term Annotations
Set type: biological term
Association: gene-biological term associations from literature-supported statements describing functions of genes
Measurement: association by literature curation

Genes (58):
- ABCB1 (ATP binding cassette subfamily B member 1)
- ACVR1 (activin A receptor type 1)
- ANGPT1 (angiopoietin 1)
- ANGPT2 (angiopoietin 2)
- AP2A1 (adaptor related protein complex 2 subunit alpha 1)
- ATP7B (ATPase copper transporting beta)
- BCL11B (BCL11 transcription factor B)
- BRCA1 (BRCA1 DNA repair associated)
- CD1D (CD1d molecule)
- CD274 (CD274 molecule)
- CD4 (CD4 molecule)
- CD74 (CD74 molecule)
- CD8A (CD8 subunit alpha)
- CD8B (CD8 subunit beta)
- CSF2 (colony stimulating factor 2)
- CTSG (cathepsin G)
- CTSL (cathepsin L)
- CTSS (cathepsin S)
- CTSV (cathepsin V)
- CYBA (cytochrome b-245 alpha chain)
- DEFA1 (defensin alpha 1)
- ETF1 (eukaryotic translation termination factor 1)
- FCGRT (Fc gamma receptor and transporter)
- FGB (fibrinogen beta chain)
- GCNT1 (glucosaminyl (N-acetyl) transferase 1)
- GTF2H4 (general transcription factor IIH subunit 4)
- HLA-DRB1 (major histocompatibility complex, class II, DR beta 1)
- HLA-DRB4 (major histocompatibility complex, class II, DR beta 4)
- HLA-E (major histocompatibility complex, class I, E)
- HTT (huntingtin)
- ICOS (inducible T cell costimulator)
- IL17A (interleukin 17A)
- IL4 (interleukin 4)
- ITGA1 (integrin subunit alpha 1)
- KIF5A (kinesin family member 5A)
- KLRC1 (killer cell lectin like receptor C1)
- KLRD1 (killer cell lectin like receptor D1)
- LILRB1 (leukocyte immunoglobulin like receptor B1)
- LTA (lymphotoxin alpha)
- LYZ (lysozyme)
- MR1 (major histocompatibility complex, class I-related)
- MYO7A (myosin VIIA)
- PABPC1 (poly(A) binding protein cytoplasmic 1)
- PARK7 (Parkinsonism associated deglycase)
- PPARG (peroxisome proliferator activated receptor gamma)
- RAG1 (recombination activating 1)
- S100B (S100 calcium binding protein B)
- SCARB2 (scavenger receptor class B member 2)
- SHOC2 (SHOC2 leucine rich repeat scaffold protein)
- SMG6 (SMG6 nonsense mediated mRNA decay factor)
- SRY (sex determining region Y)
- TBX21 (T-box transcription factor 21)
- TEK (TEK receptor tyrosine kinase)
- THAP1 (THAP domain containing 1)
- TP53 (tumor protein p53)
- TRA (T cell receptor alpha locus)
- TRAV24 (T cell receptor alpha variable 24)
- ULBP2 (UL16 binding protein 2)
